# TSP 1

Organism: Homo sapiens
Source: Enrichr library Pfam Domains 2019
Set type: genes whose proteins contain a domain or belong to a family
Resource: https://pfam.xfam.org/

Genes (56):
- ADAMTS1 (ADAM metallopeptidase with thrombospondin type 1 motif 1)
- ADAMTS10 (ADAM metallopeptidase with thrombospondin type 1 motif 10)
- ADAMTS12 (ADAM metallopeptidase with thrombospondin type 1 motif 12)
- ADAMTS13 (ADAM metallopeptidase with thrombospondin type 1 motif 13)
- ADAMTS14 (ADAM metallopeptidase with thrombospondin type 1 motif 14)
- ADAMTS15 (ADAM metallopeptidase with thrombospondin type 1 motif 15)
- ADAMTS16 (ADAM metallopeptidase with thrombospondin type 1 motif 16)
- ADAMTS17 (ADAM metallopeptidase with thrombospondin type 1 motif 17)
- ADAMTS18 (ADAM metallopeptidase with thrombospondin type 1 motif 18)
- ADAMTS19 (ADAM metallopeptidase with thrombospondin type 1 motif 19)
- ADAMTS2 (ADAM metallopeptidase with thrombospondin type 1 motif 2)
- ADAMTS20 (ADAM metallopeptidase with thrombospondin type 1 motif 20)
- ADAMTS3 (ADAM metallopeptidase with thrombospondin type 1 motif 3)
- ADAMTS4 (ADAM metallopeptidase with thrombospondin type 1 motif 4)
- ADAMTS5 (ADAM metallopeptidase with thrombospondin type 1 motif 5)
- ADAMTS6 (ADAM metallopeptidase with thrombospondin type 1 motif 6)
- ADAMTS7 (ADAM metallopeptidase with thrombospondin type 1 motif 7)
- ADAMTS8 (ADAM metallopeptidase with thrombospondin type 1 motif 8)
- ADAMTS9 (ADAM metallopeptidase with thrombospondin type 1 motif 9)
- ADAMTSL1 (ADAMTS like 1)
- ADAMTSL2 (ADAMTS like 2)
- ADAMTSL3 (ADAMTS like 3)
- ADAMTSL4 (ADAMTS like 4)
- ADAMTSL5 (ADAMTS like 5)
- ADGRB1 (adhesion G protein-coupled receptor B1)
- ADGRB2 (adhesion G protein-coupled receptor B2)
- ADGRB3 (adhesion G protein-coupled receptor B3)
- C6 (complement C6)
- C7 (complement C7)
- C8A (complement C8 alpha chain)
- C8B (complement C8 beta chain)
- C9 (complement C9)
- CCN2 (cellular communication network factor 2)
- CCN4 (cellular communication network factor 4)
- CFP (complement factor properdin)
- CILP (cartilage intermediate layer protein)
- CILP2 (cartilage intermediate layer protein 2)
- HMCN1 (hemicentin 1)
- ISM1 (isthmin 1)
- ISM2 (isthmin 2)
- PAPLN (papilin, proteoglycan like sulfated glycoprotein)
- SBSPON (somatomedin B and thrombospondin type 1 domain containing)
- SEMA5A (semaphorin 5A)
- SEMA5B (semaphorin 5B)
- SPON1 (spondin 1)
- SPON2 (spondin 2)
- SSPOP (SCO-spondin, pseudogene)
- THBS1 (thrombospondin 1)
- THBS2 (thrombospondin 2)
- THSD1 (thrombospondin type 1 domain containing 1)
- THSD4 (thrombospondin type 1 domain containing 4)
- THSD7A (thrombospondin type 1 domain containing 7A)
- THSD7B (thrombospondin type 1 domain containing 7B)
- UNC5B (unc-5 netrin receptor B)
- UNC5C (unc-5 netrin receptor C)
- UNC5D (unc-5 netrin receptor D)
